Organism: Aspergillus nidulans FGSC A4
Source: Gene Ontology annotations
Aspect: cellular component
Evidence codes: IBA biological aspect of ancestor; ISS sequence or structural similarity

Genes annotated directly (4):
- ANIA_08639 (trehalose-6-phosphate synthase): part of, IBA
- ANIA_10533: part of, IBA
- orlA: part of, IBA
- tpsA: part of, IBA; ISS PMID:11429462

GO term: alpha,alpha-trehalose-phosphate synthase complex (UDP-forming)
A protein complex that possesses alpha,alpha-trehalose-phosphate synthase (UDP-forming) and trehalose-phosphatase activities, and thus catalyzes two reactions in trehalose biosynthesis. In the complex identified in Saccharomyces, Tps1p has alpha,alpha-trehalose-phosphate synthase (UDP-forming) activity, Tps2p has trehalose 6-phosphate phosphatase activity; Tps3p is a regulatory subunit, and an additional subunit, Tsl1p, may be present.
Identifier: GO:0005946
Synonyms: trehalose-6-phosphate synthase complex; trehalose-6-phosphate synthase/phosphatase; UDP-glucose-glucosephosphate glucosyltransferase complex
Parent terms: is a transferase complex; part of cytoplasm
